GO term: tRNA (guanine-N7)-methylation
Species: Drosophila melanogaster
Database: Gene Ontology annotations
Description: The process whereby a guanine in a tRNA is methylated at the N7 position of guanine.
Identifier: GO:0106004
Parent terms: is a tRNA methylation; is a RNA (guanine-N7)-methylation
Aspect: biological process
Evidence codes: IEA electronic annotation

Genes annotated directly (2):
- wuho (wuho): involved in, IEA
- CG4045 (uncharacterized protein): involved in, IEA

Complexes and other annotated entities (1):
- CG4045 (uncharacterized protein): involved in, IEA
